GO term: signal transduction in response to DNA damage
Species: Canis lupus familiaris
Database: Gene Ontology annotations
Description: A cascade of processes induced by the detection of DNA damage within a cell.
Identifier: GO:0042770
Synonyms: DNA damage response, signal transduction; response to DNA damage stimulus by intracellular signaling cascade
Parent terms: is a DNA damage response; is a intracellular signal transduction
Child terms with annotated genes: DNA damage checkpoint signaling (61); DNA damage response, signal transduction by p53 class mediator (17); DNA damage response, signal transduction resulting in transcription (1)
Aspect: biological process
Evidence codes: IEA electronic annotation

Genes annotated directly: involved in, IEA (6):
- ABL1 (ABL proto-oncogene 1, non-receptor tyrosine kinase)
- ATM (ATM serine/threonine kinase)
- CASP9 (caspase 9)
- CHEK1 (checkpoint kinase 1)
- CRY1 (cryptochrome circadian regulator 1)
- WNT1 (Wnt family member 1)

Further genes annotated to more specific terms (76):
CRADD, E2F7, TFAP4, SP100, H2AX, IER3, ABRAXAS1, MAD2L2, TP53BP1, ATF2, CDC5L, DOT1L, MRNIP, LOC610150, TAOK2, NEK11, BRSK1, FOXM1, MUS81, BATF, CDK1, MDM4, TSNAX, A0A8I3P6F9, CLOCK,
CHEK2, EME1, BLM, HIPK2, USP28, PRKDC, USP10, DTX3L, DONSON, TICRR, NOP53, FUNDC2, UIMC1, RAD17, CDK5RAP3, MRE11, CCND1, SDE2, NDRG1, RAD1, DTL, BABAM1, RFWD3, TIPIN, RPS6KA6,
PAXIP1, SESN2, BABAM2, BRCA1, HUS1, FOXN3, ZNF830, CASP2, E2F1, CDKN1A, PLK1, RAD9A, ATR, MAP3K20, HINFP, NBN, FANCD2, RINT1, CDC7, ATRIP, INTS7, RHNO1, BCL3, TOPBP1, LOC119877459,
CLSPN
